# copper ion transmembrane transporter activity

Organism: Sus scrofa
Source: Gene Ontology annotations
Aspect: molecular function
Evidence codes: IBA biological aspect of ancestor; IEA electronic annotation; ISS sequence or structural similarity

Enables the transfer of copper (Cu) ions from one side of a membrane to the other.

Genes annotated directly (4):
- SLC31A2 (solute carrier family 31 member 2): enables, IEA
- SLC31A1 (solute carrier family 31 member 1): enables, IEA; ISS; IBA
- SLC39A11 (solute carrier family 39 member 11): enables, IEA
- ATP7B (ATPase copper transporting beta): enables, IEA

Further genes annotated to more specific terms (1):
ATP7A

Identifier: GO:0005375
Parent terms: is a transition metal ion transmembrane transporter activity
Child terms with annotated genes: P-type monovalent copper transporter activity (2)
